Set: negative regulation of catecholamine secretion
Species: Homo sapiens
Database: Harmonizome dataset GO Biological Process Annotations 2023
Description: Any process that stops, prevents, or reduces the frequency, rate or extent of the regulated release of a catecholamine. (Gene Ontology, GO_0033604)
Link: http://amigo.geneontology.org/amigo/term/GO_0033604
Set type: biological process
Association: gene-biological process associations from curated gene annotations
Measurement: association by literature curation

Genes (7):
ADRA2A ADRA2B ADRA2C CHGA CRH SYT11 SYT4
